Disease: Bernard-Soulier syndrome
Species: Homo sapiens
Database: GenCC gene-disease validity submissions
Identifier: MONDO:0009276

Genes (3):
- GP1BA (glycoprotein Ib platelet subunit alpha): definitive (semidominant, Ambry Genetics); definitive (autosomal recessive, Ambry Genetics); definitive (autosomal recessive, ClinGen) PMID:7579348 PMID:7873390; strong (autosomal recessive, Labcorp Genetics (formerly Invitae)) PMID:17075060 PMID:17083647; 2 more
- GP1BB (glycoprotein Ib platelet subunit beta): definitive (autosomal recessive, Ambry Genetics); definitive (autosomal recessive, ClinGen) PMID:3258770 PMID:8089142; strong (autosomal recessive, Labcorp Genetics (formerly Invitae)) PMID:10887115 PMID:12447957; supportive (autosomal dominant, Orphanet) PMID:22886561; 1 more
- GP9 (glycoprotein IX platelet): definitive (autosomal recessive, ClinGen) PMID:8089142 PMID:8481514; strong (autosomal recessive, Labcorp Genetics (formerly Invitae)) PMID:8772211 PMID:20497174; supportive (autosomal dominant, Orphanet) PMID:22886561; strong (autosomal recessive, PanelApp Australia) PMID:8049428 PMID:31484196
